Set: TG(20:4(8Z,11Z,14Z,17Z)/15:0/22:5(7Z,10Z,13Z,16Z,19Z))
Species: Homo sapiens
Database: Harmonizome dataset HMDB Metabolites of Enzymes
Link: http://www.hmdb.ca/metabolites/HMDB55543
Set type: metabolite
Association: protein-metabolite associations by manual literature curation
Measurement: association by literature curation

Genes (34):
- APOA1 (apolipoprotein A1)
- APOA4 (apolipoprotein A4)
- APOA5 (apolipoprotein A5)
- APOB (apolipoprotein B)
- APOC3 (apolipoprotein C3)
- APOE (apolipoprotein E)
- CD36 (CD36 molecule (CD36 blood group))
- CEL (carboxyl ester lipase)
- CES1 (carboxylesterase 1)
- CETP (cholesteryl ester transfer protein)
- CPT1A (carnitine palmitoyltransferase 1A)
- CPT1B (carnitine palmitoyltransferase 1B)
- CPT2 (carnitine palmitoyltransferase 2)
- DGAT1 (diacylglycerol O-acyltransferase 1)
- DGAT2 (diacylglycerol O-acyltransferase 2)
- LIPA (lipase A, lysosomal acid type)
- LIPC (lipase C, hepatic type)
- LIPE (lipase E, hormone sensitive type)
- LIPF (lipase F, gastric type)
- LIPG (lipase G, endothelial type)
- LPL (lipoprotein lipase)
- MGLL (monoglyceride lipase)
- MOGAT1 (monoacylglycerol O-acyltransferase 1)
- MOGAT2 (monoacylglycerol O-acyltransferase 2)
- MOGAT3 (monoacylglycerol O-acyltransferase 3)
- MTTP (microsomal triglyceride transfer protein)
- P4HB (prolyl 4-hydroxylase subunit beta)
- PLB1 (phospholipase B1)
- PNLIP (pancreatic lipase)
- PNLIPRP1 (pancreatic lipase related protein 1)
- PNLIPRP2 (pancreatic lipase related protein 2 (gene/pseudogene))
- PNPLA3 (patatin like domain 3, 1-acylglycerol-3-phosphate O-acyltransferase)
- PNPLA4 (patatin like domain 4, phospholipase and triacylglycerol lipase)
- SLC27A1 (solute carrier family 27 member 1)
